Macrophages, Spleen
Heterocephalus glaber, singleCellBase

Papers: Single-cell transcriptomics of the naked mole-rat reveals unexpected features of mammalian immunity
Tissue: Spleen

Markers, PMID 31751331 (4):
Cd4, Cd74, Mhc-II, Trem2

Markers, PMID 31751331 (4):
- C1qa (complement C1q A chain)
- Cd68 (CD68 molecule)
- C1qc (complement C1q C chain)
- C1qb (complement C1q B chain)
